# adult cervical connective

Organism: Drosophila melanogaster
Source: Alliance of Genome Resources curated wild-type expression

Adult tract connecting the brain to the ventral nerve cord (Ito et al., 2014; Court et al., 2020). It emerges from the posterior gnathal ganglion (Ito et al., 2014; Court et al., 2020) and consists of 4 bundles of neurites in two bilateral pairs (one dorsal pair, one ventral pair) (Power, 1948). It contains around 3700 axons (Phelps et al., 2021).

Genes expressed here (7):
- Gr64e (Gustatory receptor 64e): (adult stage, in situ reporter) PMID:22057190
- jus (julius seizure): (adult stage, in situ reporter) PMID:28082408
- NaCP60E (Na channel protein 60E): (adult stage, immunohistochemistry) PMID:12488978
- ort (ora transientless): (adult stage, in situ reporter) PMID:16822982; (adult stage, RNA in situ) PMID:16822982; 1 more
- ppk (pickpocket): (adult stage, in situ reporter) PMID:19249272
- Sema1a (Semaphorin 1a): (pharate adult stage P11(i), immunohistochemistry) PMID:12436113; (pharate adult stage P11(ii), immunohistochemistry) PMID:12436113; 7 more
- SPR (Sex peptide receptor): (adult stage, immunohistochemistry) PMID:18066048

Identifier: FBbt:00004019
Synonyms: CC; CCT; cephalo-thoracic cord; cephalo-thoracic nerve strand; CV; CvC
Parent terms: is a tract; part of adult central nervous system
